Disease: skin papilloma
Species: Homo sapiens
Database: Rat Genome Database disease ontology annotations
Description: A skin benign neoplasm that is composed of epithelial cells and a fibrous stalk.
Identifier: DOID:3178
Synonyms: cutaneous papilloma; papilloma of skin; verruca; verrucas; wart; warts
Parent terms: is a Human papillomavirus infectious disease; is a papilloma; is a Benign Skin Neoplasms, Epithelial; is a Viral Skin Diseases
Child terms with annotated genes: WHIM syndrome 1 (1); anogenital venereal wart (28); epidermodysplasia verruciformis (6); squamous cell papilloma of skin (2)
Evidence codes: HEP high-throughput expression pattern; IEP expression pattern; ISO sequence orthology

Genes annotated directly (6):
- CCL20 (C-C motif chemokine ligand 20): IEP PMID:21715145
- CLU (clusterin): ISO PMID:11085517
- FGF10 (fibroblast growth factor 10): ISO PMID:24582960
- MIR21 (microRNA 21): ameliorates, ISO PMID:21646541
- NRG1 (neuregulin 1): HEP PMID:31892232
- TLR2 (toll like receptor 2): IEP PMID:24617037

Further genes annotated to more specific terms (35):
BIRC2, BIRC3, CD8A, CIB1, CTLA4, CXCR4, FOXP3, IFNA6, IL10, IL12B, IL2, IL21, IL4, IL6, IL7, ITGAL, KLRK1, MAPK8, MYD88, NCR1, PDCD1, PTPN11, PTPN6, RHOH, SERPINF1,
TGFB1, TLR3, TLR4, TLR7, TLR8, TLR9, TMC6, TMC8, TNF, TNFRSF18
